Organism: Rattus norvegicus
Source: miEAA, GO Annotations indirect mature

microRNAs (13):
rno-let-7a-5p rno-miR-1-3p rno-miR-128-3p rno-miR-146a-5p rno-miR-181d-3p rno-miR-24-3p rno-miR-298-5p rno-miR-29a-3p rno-miR-29b-3p rno-miR-29c-3p rno-miR-34a-5p rno-miR-378a-3p rno-miR-497-5p

microRNA set: calcium-dependent protein binding (GO:0048306)
